GO term: cardiac muscle contraction
Species: Sus scrofa
Database: Gene Ontology annotations
Description: Muscle contraction of cardiac muscle tissue.
Identifier: GO:0060048
Synonyms: heart muscle contraction
Parent terms: is a striated muscle contraction; part of heart contraction
Child terms with annotated genes: cardiac muscle cell contraction (19)
Aspect: biological process
Evidence codes: IBA biological aspect of ancestor; IEA electronic annotation

Genes annotated directly (2):
- MYH7 (myosin heavy chain 7): involved in, IBA
- TPM1 (tropomyosin 1): involved in, IBA

Genes annotated directly: involved in, IEA (9):
ATP1B1, CASQ2, GRK2, KCNE5, KCNH2, KCNQ1, RYR2, SCN2B, SCN3B

Genes annotated directly: involved in, IBA; IEA (6):
TNNC1, TNNI3, MYL3, MYL4, TNNT2, CSRP3

Further genes annotated to more specific terms (13):
- KCNJ5 (potassium inwardly rectifying channel subfamily J member 5)
- KCNJ2 (potassium inwardly rectifying channel subfamily J member 2)
- CDK5RAP1 (CDK5 regulatory subunit associated protein 1)
- SCN4B (sodium voltage-gated channel beta subunit 4)
- KCNE2 (potassium voltage-gated channel subfamily E regulatory subunit 2)
- KCNE1 (potassium voltage-gated channel subfamily E regulatory subunit 1)
- KCNE4 (potassium voltage-gated channel subfamily E regulatory subunit 4)
- ANK2 (ankyrin 2)
- PKP2 (plakophilin 2)
- KCNJ8 (potassium inwardly rectifying channel subfamily J member 8)
- CACNA1C (calcium voltage-gated channel subunit alpha1 C)
- CACNA2D1 (calcium voltage-gated channel auxiliary subunit alpha2delta 1)
- SCN1B (sodium voltage-gated channel beta subunit 1)
